microRNA set: GBAF complex (GO:0140288)
Species: Mus musculus
Database: miEAA, GO Annotations indirect mature

microRNAs (37):
- mmu-miR-546
- mmu-miR-466e-5p
- mmu-miR-1198-5p
- mmu-miR-122-5p
- mmu-miR-466k
- mmu-miR-7b-5p
- mmu-miR-466l-5p
- mmu-miR-466i-3p
- mmu-miR-129-5p
- mmu-miR-690
- mmu-miR-181b-5p
- mmu-miR-34b-5p
- mmu-miR-346-5p
- mmu-miR-511-3p
- mmu-miR-362-3p
- mmu-miR-1187
- mmu-miR-181d-5p
- mmu-miR-181a-5p
- mmu-miR-466d-5p
- mmu-miR-377-3p
- mmu-miR-541-5p
- mmu-miR-466p-5p
- mmu-miR-136-5p
- mmu-miR-466f-3p
- mmu-miR-181c-5p
- mmu-miR-329-3p
- mmu-miR-26a-5p
- mmu-miR-324-3p
- mmu-miR-30e-5p
- mmu-miR-466i-5p
- mmu-miR-19b-3p
- mmu-miR-466a-5p
- mmu-let-7b-5p
- mmu-miR-543-3p
- mmu-miR-34a-5p
- mmu-miR-758-3p
- mmu-miR-142a-3p
